# AMP metabolic process

Organism: Xenopus laevis
Source: Gene Ontology annotations
Aspect: biological process
Evidence codes: IEA electronic annotation

The chemical reactions and pathways involving AMP, adenosine monophosphate.

Genes annotated directly: acts upstream of or within, IEA (8):
ak1.L, ak3.L, ak2.L, ak4.L, ak2.S, ak4.S, ak3.S, ak1.S

Further genes annotated to more specific terms (6):
adk.S, adss2.L, aprt.L, adss1.L, adsl.L, adss1.S

Identifier: GO:0046033
Synonyms: AMP metabolism
Parent terms: is a purine ribonucleotide metabolic process; is a purine ribonucleoside monophosphate metabolic process
Child terms with annotated genes: AMP biosynthetic process (6)
